CHCHD1 (Homo sapiens): relations recorded in curated interaction databases

CHCHD1 interacts with AATF (BioGRID) [PMID 32877691]; ACAD9 (BioGRID) [PMID 32877691]; ACOT1 (BioGRID) [PMID 32877691]; ACOT2 (BioGRID) [PMID 32877691]; AFG3L2 (BioGRID) [PMID 32877691]; ALAS1 (BioGRID) [PMID 32877691]; ALDH2 (BioGRID) [PMID 32877691]; AURKAIP1 (IntAct) [PMID 32737313]; BAZ2A (BioGRID) [PMID 32877691]; BCS1L (BioGRID) [PMID 32877691]; BEND3 (BioGRID) [PMID 32877691]; BLM (BioGRID) [PMID 32877691]; BMS1 (BioGRID) [PMID 32877691]; BOP1 (BioGRID) [PMID 32877691]; BRIX1 (BioGRID) [PMID 32877691]; BRMS1L (BioGRID) [PMID 32877691]; BYSL (BioGRID) [PMID 32877691]; CBX5 (BioGRID) [PMID 32877691]; CBY1 (IntAct/BioGRID) [PMID 27173435]; CDC40 (BioGRID) [PMID 32877691]; CENPV (BioGRID) [PMID 32877691]; CHCHD4 (BioGRID) [PMID 27499296]; CLPX (BioGRID) [PMID 32877691]; CLTC (BioGRID) [PMID 32877691]; COIL (BioGRID) [PMID 32877691].
CHCHD1 interacts with CUL7 (BioGRID) [PMID 32877691]; DAP3 (IntAct/BioGRID) [PMID 32737313, 32877691]; DDX18 (BioGRID) [PMID 32877691]; DDX39B (BioGRID) [PMID 32877691]; DDX41 (BioGRID) [PMID 32877691]; DHX30 (BioGRID) [PMID 32877691]; DKC1 (BioGRID) [PMID 32877691]; DLAT (BioGRID) [PMID 32877691]; DLST (BioGRID) [PMID 32877691]; EBNA1BP2 (BioGRID) [PMID 32877691]; ECHS1 (BioGRID) [PMID 32877691]; ECSIT (BioGRID) [PMID 32877691]; EIF2AK2 (BioGRID) [PMID 32877691]; ELAC2 (BioGRID) [PMID 32877691]; ERAL1 (BioGRID) [PMID 32877691]; ESF1 (BioGRID) [PMID 32877691]; ESS2 (BioGRID) [PMID 32877691]; FASTKD2 (BioGRID) [PMID 32877691]; FTSJ3 (BioGRID) [PMID 32877691]; GADD45GIP1 (IntAct) [PMID 32737313]; GEMIN4 (BioGRID) [PMID 32877691]; GFM1 (IntAct) [PMID 32737313]; GLS (BioGRID) [PMID 32877691]; GNL2 (BioGRID) [PMID 32877691]; GRSF1 (BioGRID) [PMID 32877691].
CHCHD1 interacts with GTPBP10 (BioGRID) [PMID 32877691]; GTPBP4 (BioGRID) [PMID 32877691]; GUF1 (BioGRID) [PMID 32877691]; H1-3 (BioGRID) [PMID 32877691]; H4C1 (BioGRID) [PMID 32877691]; H4C11 (BioGRID) [PMID 32877691]; H4C12 (BioGRID) [PMID 32877691]; H4C13 (BioGRID) [PMID 32877691]; H4C14 (BioGRID) [PMID 32877691]; H4C15 (BioGRID) [PMID 32877691]; H4C16 (BioGRID) [PMID 32877691]; H4C2 (BioGRID) [PMID 32877691]; H4C3 (BioGRID) [PMID 32877691]; H4C4 (BioGRID) [PMID 32877691]; H4C5 (BioGRID) [PMID 32877691]; H4C6 (BioGRID) [PMID 32877691]; H4C8 (BioGRID) [PMID 32877691]; H4C9 (BioGRID) [PMID 32877691]; HEATR1 (BioGRID) [PMID 32877691]; HEXIM1 (BioGRID) [PMID 29845934]; HNRNPA3 (BioGRID) [PMID 32877691]; HNRNPC (BioGRID) [PMID 32877691]; HNRNPDL (BioGRID) [PMID 32877691]; HNRNPL (BioGRID) [PMID 32877691]; IARS2 (BioGRID) [PMID 32877691].
CHCHD1 interacts with IDE (BioGRID) [PMID 27499296]; IMP3 (BioGRID) [PMID 32877691]; IMP4 (BioGRID) [PMID 32877691]; IPO5 (BioGRID) [PMID 32877691]; IPO8 (BioGRID) [PMID 32877691]; KGD4 (BioGRID) [PMID 32877691]; LARP7 (BioGRID) [PMID 29845934]; LETM1 (BioGRID) [PMID 32877691]; LRPPRC (BioGRID) [PMID 32877691]; MACROH2A1 (BioGRID) [PMID 32877691]; MAGOH (BioGRID) [PMID 32877691]; MAPT (IntAct) [PMID 35063084]; MDH2 (BioGRID) [PMID 32877691]; MEPCE (BioGRID) [PMID 29845934]; MESD (IntAct/BioGRID) [PMID 32296183]; MOV10 (BioGRID) [PMID 32877691]; MPHOSPH10 (BioGRID) [PMID 32877691]; MRPL1 (BioGRID) [PMID 32877691]; MRPL10 (IntAct) [PMID 32737313]; MRPL11 (IntAct) [PMID 32737313]; MRPL12 (IntAct/BioGRID) [PMID 32737313, 32877691]; MRPL13 (IntAct/BioGRID) [PMID 32737313, 32877691]; MRPL14 (IntAct) [PMID 32737313]; MRPL15 (IntAct/BioGRID) [PMID 32737313, 32877691]; MRPL16 (IntAct) [PMID 32737313].
CHCHD1 interacts with MRPL17 (IntAct/BioGRID) [PMID 32737313, 32877691]; MRPL18 (BioGRID) [PMID 32877691]; MRPL19 (IntAct) [PMID 32737313]; MRPL2 (IntAct) [PMID 32737313]; MRPL20 (IntAct/BioGRID) [PMID 32737313, 32877691]; MRPL21 (IntAct/BioGRID) [PMID 32737313, 32877691]; MRPL23 (IntAct/BioGRID) [PMID 32737313, 32877691]; MRPL24 (IntAct/BioGRID) [PMID 32737313, 32877691]; MRPL27 (IntAct/BioGRID) [PMID 32737313, 32877691]; MRPL28 (IntAct/BioGRID) [PMID 32737313, 32877691]; MRPL3 (IntAct/BioGRID) [PMID 32737313, 32877691]; MRPL30 (IntAct) [PMID 32737313]; MRPL32 (IntAct) [PMID 32737313]; MRPL33 (IntAct) [PMID 32737313]; MRPL34 (IntAct) [PMID 32737313]; MRPL35 (IntAct) [PMID 32737313]; MRPL36 (IntAct) [PMID 32737313]; MRPL37 (IntAct/BioGRID) [PMID 32737313, 32877691]; MRPL38 (IntAct) [PMID 32737313]; MRPL39 (IntAct/BioGRID) [PMID 32737313, 32877691]; MRPL4 (IntAct/BioGRID) [PMID 32737313, 32877691]; MRPL40 (IntAct/BioGRID) [PMID 32737313, 32877691]; MRPL41 (IntAct/BioGRID) [PMID 32737313, 32877691]; MRPL42 (IntAct/BioGRID) [PMID 32737313, 32877691]; MRPL43 (IntAct/BioGRID) [PMID 32737313, 32877691].
CHCHD1 interacts with MRPL44 (IntAct/BioGRID) [PMID 32737313, 32877691]; MRPL45 (IntAct/BioGRID) [PMID 32737313, 32877691]; MRPL46 (IntAct) [PMID 32737313]; MRPL47 (IntAct/BioGRID) [PMID 32737313, 32877691]; MRPL48 (IntAct/BioGRID) [PMID 32737313, 32877691]; MRPL49 (IntAct/BioGRID) [PMID 32737313, 32877691]; MRPL50 (IntAct/BioGRID) [PMID 32737313, 32877691]; MRPL51 (IntAct) [PMID 32737313]; MRPL53 (IntAct/BioGRID) [PMID 32737313, 32877691]; MRPL54 (IntAct) [PMID 32737313]; MRPL55 (IntAct) [PMID 32737313]; MRPL57 (IntAct) [PMID 32737313]; MRPL58 (IntAct/BioGRID) [PMID 20186120, 32737313]; MRPL9 (IntAct/BioGRID) [PMID 32737313, 32877691]; MRPS10 (IntAct/BioGRID) [PMID 32737313, 32877691]; MRPS11 (IntAct) [PMID 32737313]; MRPS12 (IntAct) [PMID 32737313]; MRPS14 (IntAct/BioGRID) [PMID 32737313, 32877691]; MRPS15 (IntAct) [PMID 32737313]; MRPS16 (IntAct/BioGRID) [PMID 32737313, 32877691]; MRPS17 (IntAct/BioGRID) [PMID 32737313, 32877691]; MRPS18A (IntAct) [PMID 32737313]; MRPS18B (IntAct/BioGRID) [PMID 32737313, 32877691]; MRPS18C (IntAct) [PMID 32737313]; MRPS2 (IntAct/BioGRID) [PMID 32737313, 32877691].
CHCHD1 interacts with MRPS21 (IntAct) [PMID 32737313]; MRPS22 (IntAct/BioGRID) [PMID 32737313, 32877691]; MRPS23 (IntAct/BioGRID) [PMID 32737313, 32877691]; MRPS24 (IntAct/BioGRID) [PMID 32737313, 32877691]; MRPS25 (IntAct/BioGRID) [PMID 32737313, 32877691]; MRPS26 (IntAct/BioGRID) [PMID 32737313, 32877691]; MRPS27 (IntAct/BioGRID) [PMID 32737313, 32877691]; MRPS28 (IntAct/BioGRID) [PMID 32737313, 32877691]; MRPS30 (IntAct) [PMID 32737313]; MRPS31 (IntAct/BioGRID) [PMID 32737313, 32877691]; MRPS33 (IntAct/BioGRID) [PMID 32737313, 32877691]; MRPS34 (IntAct/BioGRID) [PMID 32737313, 32877691]; MRPS35 (IntAct/BioGRID) [PMID 32737313, 32877691]; MRPS5 (IntAct/BioGRID) [PMID 32737313, 32877691]; MRPS6 (IntAct/BioGRID) [PMID 32737313, 32877691]; MRPS7 (IntAct/BioGRID) [PMID 32737313, 32877691]; MRPS9 (IntAct/BioGRID) [PMID 32737313, 32877691]; MTNAP1 (BioGRID) [PMID 32877691]; NAT10 (BioGRID) [PMID 32877691]; NDUFA12 (BioGRID) [PMID 32877691]; NDUFA2 (BioGRID) [PMID 32877691]; NDUFA5 (BioGRID) [PMID 32877691]; NDUFA6 (BioGRID) [PMID 32877691]; NDUFA7 (BioGRID) [PMID 32877691]; NDUFA9 (BioGRID) [PMID 32877691].
CHCHD1 interacts with NDUFAF2 (BioGRID) [PMID 32877691]; NDUFAF3 (BioGRID) [PMID 32877691]; NDUFAF4 (BioGRID) [PMID 32877691]; NDUFS1 (BioGRID) [PMID 32877691]; NDUFS2 (BioGRID) [PMID 32877691]; NDUFS3 (BioGRID) [PMID 32877691]; NDUFS6 (BioGRID) [PMID 32877691]; NDUFS7 (BioGRID) [PMID 32877691]; NDUFS8 (BioGRID) [PMID 32877691]; NDUFV1 (BioGRID) [PMID 32877691]; NDUFV2 (BioGRID) [PMID 32877691]; NDUFV3 (BioGRID) [PMID 32877691]; NEDD1 (BioGRID) [PMID 23443559]; NEFL (BioGRID) [PMID 32877691]; NFS1 (BioGRID) [PMID 32877691]; NIFK (BioGRID) [PMID 32877691]; NIP7 (BioGRID) [PMID 32877691]; NKAP (BioGRID) [PMID 32877691]; NKRF (BioGRID) [PMID 32877691]; NOC4L (BioGRID) [PMID 32877691]; NOL10 (BioGRID) [PMID 32877691]; NOL11 (BioGRID) [PMID 32877691]; NOLC1 (BioGRID) [PMID 32877691]; NOP14 (BioGRID) [PMID 32877691]; NOP2 (BioGRID) [PMID 32877691].
CHCHD1 interacts with NOP56 (BioGRID) [PMID 32877691]; NOP58 (BioGRID) [PMID 32877691]; NRDC (BioGRID) [PMID 27499296]; OGDH (BioGRID) [PMID 32877691]; PDCD11 (BioGRID) [PMID 32877691]; PHB1 (BioGRID) [PMID 32877691]; PHIP (BioGRID) [PMID 32877691]; PMPCA (BioGRID) [PMID 27499296]; POLDIP2 (BioGRID) [PMID 32877691]; PPIF (BioGRID) [PMID 32877691]; PPM1K (BioGRID) [PMID 27499296]; PREPL (BioGRID) [PMID 32877691]; PRP4K (BioGRID) [PMID 32877691]; PTCD3 (IntAct/BioGRID) [PMID 32737313, 32877691]; PWP2 (BioGRID) [PMID 32877691]; PYCR1 (BioGRID) [PMID 32877691]; PYCR2 (BioGRID) [PMID 32877691]; RAF1 (BioGRID) [PMID 36244648]; RALY (BioGRID) [PMID 32877691]; RAVER1 (BioGRID) [PMID 32877691]; RBM11 (BioGRID) [PMID 32877691]; RBM28 (BioGRID) [PMID 32877691]; RBM34 (BioGRID) [PMID 32877691]; RBM39 (BioGRID) [PMID 35271311]; RBM8A (BioGRID) [PMID 32877691].
CHCHD1 interacts with RBMX (BioGRID) [PMID 32877691]; RCL1 (BioGRID) [PMID 32877691]; RPF2 (BioGRID) [PMID 32877691]; RPL7L1 (BioGRID) [PMID 32877691]; RRP1 (BioGRID) [PMID 32877691]; RRP12 (BioGRID) [PMID 32877691]; RRP15 (BioGRID) [PMID 32877691]; RRP9 (BioGRID) [PMID 32877691]; RRS1 (BioGRID) [PMID 32877691]; RSL1D1 (BioGRID) [PMID 32877691]; SDCBP2 (IntAct/BioGRID) [PMID 32296183]; SHMT2 (BioGRID) [PMID 32877691]; SIRT1 (BioGRID) [PMID 32877691]; SLC30A9 (BioGRID) [PMID 32877691]; SNX6 (BioGRID) [PMID 32877691]; SON (BioGRID) [PMID 32877691]; SRRM1 (BioGRID) [PMID 32877691]; SRRM2 (BioGRID) [PMID 32877691]; SRSF1 (BioGRID) [PMID 32877691]; SRSF10 (BioGRID) [PMID 32877691]; SRSF4 (BioGRID) [PMID 32877691]; SRSF7 (BioGRID) [PMID 32877691]; SRSF9 (BioGRID) [PMID 32877691]; SSRP1 (BioGRID) [PMID 32877691]; STOML2 (BioGRID) [PMID 32877691].
CHCHD1 interacts with SUPT16H (BioGRID) [PMID 32877691]; SURF6 (BioGRID) [PMID 32877691]; TACO1 (BioGRID) [PMID 32877691]; TBL3 (BioGRID) [PMID 32877691]; TEFM (BioGRID) [PMID 32877691]; TIMM44 (BioGRID) [PMID 32877691]; TOP2A (BioGRID) [PMID 32877691]; TRA2B (BioGRID) [PMID 32877691]; TRMT10C (BioGRID) [PMID 32877691]; TWNK (BioGRID) [PMID 32877691]; U2AF2 (BioGRID) [PMID 32877691]; UBE2O (BioGRID) [PMID 36273042]; UPF1 (BioGRID) [PMID 32877691]; USP11 (BioGRID) [PMID 32877691]; UTP11 (BioGRID) [PMID 32877691]; UTP14A (BioGRID) [PMID 32877691]; UTP15 (BioGRID) [PMID 32877691]; UTP18 (BioGRID) [PMID 32877691]; UTP3 (BioGRID) [PMID 32877691]; UTP4 (BioGRID) [PMID 32877691]; VARS2 (BioGRID) [PMID 32877691]; WDR12 (BioGRID) [PMID 32877691]; WDR3 (BioGRID) [PMID 32877691]; WDR36 (BioGRID) [PMID 32877691]; WDR43 (BioGRID) [PMID 32877691].
CHCHD1 interacts with WDR75 (BioGRID) [PMID 32877691]; ZCCHC17 (BioGRID) [PMID 32877691]; ZNF644 (BioGRID) [PMID 32877691]; ZRANB1 (BioGRID) [PMID 35944360].
CHCHD1 is in a complex with AURKAIP1 (IntAct) [PMID 14681455, 25838379, 26789594, 27023846]; DAP3 (IntAct) [PMID 14681455, 25838379, 26789594, 27023846]; MRPS10 (IntAct) [PMID 14681455, 25838379, 26789594, 27023846]; MRPS11 (IntAct) [PMID 14681455, 25838379, 26789594, 27023846]; MRPS12 (IntAct) [PMID 14681455, 25838379, 26789594, 27023846]; MRPS14 (IntAct) [PMID 14681455, 25838379, 26789594, 27023846]; MRPS15 (IntAct) [PMID 14681455, 25838379, 26789594, 27023846]; MRPS16 (IntAct) [PMID 14681455, 25838379, 26789594, 27023846]; MRPS17 (IntAct) [PMID 14681455, 25838379, 26789594, 27023846]; MRPS18B (IntAct) [PMID 14681455, 25838379, 26789594, 27023846]; MRPS18C (IntAct) [PMID 14681455, 25838379, 26789594, 27023846]; MRPS2 (IntAct) [PMID 14681455, 25838379, 26789594, 27023846]; MRPS21 (IntAct) [PMID 14681455, 25838379, 26789594, 27023846]; MRPS22 (IntAct) [PMID 14681455, 25838379, 26789594, 27023846]; MRPS23 (IntAct) [PMID 14681455, 25838379, 26789594, 27023846]; MRPS24 (IntAct) [PMID 14681455, 25838379, 26789594, 27023846]; MRPS25 (IntAct) [PMID 14681455, 25838379, 26789594, 27023846]; MRPS26 (IntAct) [PMID 14681455, 25838379, 26789594, 27023846]; MRPS27 (IntAct) [PMID 14681455, 25838379, 26789594, 27023846]; MRPS28 (IntAct) [PMID 14681455, 25838379, 26789594, 27023846]; MRPS31 (IntAct) [PMID 14681455, 25838379, 26789594, 27023846]; MRPS33 (IntAct) [PMID 14681455, 25838379, 26789594, 27023846]; MRPS34 (IntAct) [PMID 14681455, 25838379, 26789594, 27023846]; MRPS35 (IntAct) [PMID 14681455, 25838379, 26789594, 27023846]; MRPS5 (IntAct) [PMID 14681455, 25838379, 26789594, 27023846].
CHCHD1 is in a complex with MRPS6 (IntAct) [PMID 14681455, 25838379, 26789594, 27023846]; MRPS7 (IntAct) [PMID 14681455, 25838379, 26789594, 27023846]; MRPS9 (IntAct) [PMID 14681455, 25838379, 26789594, 27023846]; PTCD3 (IntAct) [PMID 14681455, 25838379, 26789594, 27023846].